GO term: positive regulation of cardiac muscle contraction
Species: Bos taurus
Database: Gene Ontology annotations
Description: Any process that increases the frequency, rate or extent of cardiac muscle contraction.
Identifier: GO:0060452
Parent terms: is a positive regulation of heart contraction; is a positive regulation of striated muscle contraction; is a regulation of cardiac muscle contraction
Regulates: positively regulates cardiac muscle contraction
Aspect: biological process
Evidence codes: IEA electronic annotation

Genes annotated directly (2):
- NPPA (natriuretic peptide A): involved in, IEA
- KCNQ1 (potassium voltage-gated channel subfamily Q member 1): involved in, IEA
